GO term: sister chromatid biorientation
Species: Mus musculus
Database: Gene Ontology annotations
Description: The cell cycle process in which sister chromatids establish stable attachments to microtubules emanating from opposite spindle poles.
Identifier: GO:0031134
Synonyms: chromosome biorientation; sister kinetochore biorientation
Parent terms: is a attachment of spindle microtubules to kinetochore; part of sister chromatid segregation
Child terms with annotated genes: mitotic sister chromatid biorientation (1)
Aspect: biological process
Evidence codes: IBA biological aspect of ancestor; IEA electronic annotation; ISO sequence orthology; ISS sequence or structural similarity

Genes annotated directly (2):
- Rb1 (RB transcriptional corepressor 1): involved in, IEA; ISO
- Champ1 (chromosome alignment maintaining phosphoprotein 1): involved in, ISS; IBA; IEA; ISO

Further genes annotated to more specific terms (1):
- Aurkb (aurora kinase B)
